Transcription factor: Zfp523 (zinc finger protein 523)
Species: Mus musculus
Database: DoRothEA, low-confidence levels D and E
Confidence scale: A (highest, curated) to E (lowest, predicted from motifs or co-expression)

Confidence E, negative mode of regulation (1):
- Cdkn1a (cyclin dependent kinase inhibitor 1A)

Confidence E, positive mode of regulation (1175):
0610030E20Rik 1110004F10Rik 2310033P09Rik 2310061I04Rik 2610028H24Rik 3110040N11Rik 4833439L19Rik 4931414P19Rik 4933405L10Rik 4933424G06Rik 6430571L13Rik 6820408C15Rik 9130401M01Rik Aaas Aamp Abcb9 Abcc10 Abcd4 Abhd1 Acad10 Acad12 Acad8 Acadvl Acap1 Acap3
Acbd4 Acbd6 Accs Acd Acin1 Acly Acp6 Acsf3 Acss1 Actr1b Actr2 Adamts13 Adck1 Adck5 Adcy6 Adhfe1 Ado Adss Ager Agk Akap8l Akirin2 Akt2 Alkbh4 Alkbh6
Als2cl Amt Anapc2 Anapc5 Angel1 Angel2 Ankk1 Ankmy1 Ankrd10 Ankrd13d Ankrd23 Ankrd39 Anks3 Ankzf1 Ano8 Ap1g2 Ap2s1 Ap4m1 Apba3 Apbb3 Arcn1 Arf6 Arglu1 Arhgap19 Arhgap33
Arhgef1 Arhgef25 Arhgef39 Arid5a Arih2 Arl6ip4 Armcx4 Armh1 Arvcf Asb16 Asic3 Asphd2 Aspscr1 Atf6 Atf6b Atg16l2 Atg4b Atl3 Atp13a1 Atp5if1 Atp6ap2 Atp6v0a1 Atp9b Atpaf2 Atxn2l
Atxn7l2 AU040320 AW554918 Azin2 B020011L13Rik Babam1 Banp Bbs1 Bbs4 BC003965 BC017158 Bdh2 Bola1 Brat1 Brd8 Brd8dc Brf1 Bricd5 Bub3 Bzw1 C1qtnf6 C2cd2l Ca11 Ca5a Cabin1
Cacnb1 Calcoco1 Calu Camk2g Cant1 Canx Cap1 Capn10 Capn15 Capn3 Caprin2 Caps2 Carf Carns1 Cars1 Cars2 Catsperh Cbfa2t2 Cbll1 Cbx7 Cc2d1a Ccdc14 Ccdc150 Ccdc159 Ccdc17
Ccdc180 Ccdc191 Ccdc24 Ccdc28a Ccdc28b Ccdc30 Ccdc47 Ccdc57 Ccdc78 Cchcr1 Ccnl2 Ccs Cd72 Cdan1 Cdc25b Cdc42 Cdk10 Cdk18 Cdk5rap1 Cdk5rap3 Cdk9 Cdpf1 Cenpt Cep131 Cep162
Cep164 Cep250 Cep72 Cep95 Cert1 Cfap410 Cfap70 Cfap95 Chad Chchd3 Chd2 Chd3 Chek2 Chkb Chmp4b Chtf18 Ciao3 Cirbp Clasrp Clcn6 Clcn7 Cldn12 Cldnd1 Cldnd2 Clec2d
Clec2e Clec2g Clec2h Clec2i Clhc1 Clint1 Clk2 Clk3 Clp1 Clpx Cltc Cmas Cmtr1 Cnih4 Cnnm3 Cnnm4 Cnot3 Cnpy2 Cntd1 Cntrob Coa3 Cog1 Cog7 Col11a2 Col9a2
Colq Commd4 Cops7b Coq10a Coq4 Coq6 Cox19 Cplx1 Cpne1 Cpsf1 Cpt1b Cracr2b Cramp1 Crebzf Crocc Crtc1 Crtc2 Cry2 Csad Csnk1e Ctbp1 Ctc1 Cttn Cul7 Cul9
Cxxc1 Cyb5rl Cyhr1 Cyp2d10 Cyp2d11 Cyp2d12 Cyp2d22 Cyp2d26 Cyp2d34 Cyp2d40 Cyp2d9 Cyp46a1 Czib D2hgdh Dazap1 Dbp Dcaf5 Dcaf8 Dcst1 Dcst2 Ddb2 Ddx11 Ddx17 Ddx39b Ddx47
Ddx51 Degs1 Degs1l Dele1 Dennd1a Dennd4b Dennd6b Depdc5 Desi2 Dffa Dffb Dgat1 Dgkq Dgkz Dhps Dhrs1 Dhx16 Dhx33 Dhx58 Dido1 Dip2a Dis3l2 Dlec1 Dlg4 Dmap1
Dnah1 Dnajb5 Dnajc17 Dnajc18 Dnajc3 Dnajc4 Dnhd1 Dnm1l Dock4 Dph1 Dph3 Dph7 Dpm3 Dpp7 Dpysl5 Dqx1 Drc3 Drc4 Drc7 Drd4 Dtx2 Dtx3 Dus1l Dusp28 Dvl2
Dxo E4f1 Echdc2 Efhc1 Egfl8 Ehmt1 Ehmt2 Eif2b4 Eif2b5 Eif2d Eif2s2 Elmod3 Emc3 Eme2 Endov Engase Entpd6 Entrep1 Entrep3 Eny2 Ep400 Ephx2 Ercc3 Ermard Ermardl2
Ero1b Esco2 Espl1 Evl Exosc10 Ezh1 Faah Fahd2a Fam111a Fam168a Fam193b Fam219b Fam221b Fam228b Fam229a Fancg Fastk Fbrsl1 Fbxl19 Fbxl9 Fbxo24 Fbxo9 Fbxw11 Fbxw4 Fchsd1
Fcsk Fhip2b Fhit Flywch1 Fmnl3 Fn3k Fnbp4 Foxa3 Foxred1 Frs3 Ftcd Fto Fuz Fyco1 Gaa Gabbr1 Gak Galt Gapvd1 Gas6 Gatad1 Gba2 Gdap1 Gdi2 Gga1
Gga2 Gga3 Ggt1 Ggt7 Ghitm Gid4 Gigyf1 Gnai3 Gnb3 Gorasp2 Gps1 Grin2d Gripap1 Grk2 Grk4 Grk5 Grpel1 Grwd1 Gsap Gsk3a Gstk1 Gstm7 Gstz1 Gtf2h4 Gtf2i
Gtf2ird2 Gtf3c5 Gtpbp2 Gtpbp3 Hace1 Hars2 Hat1 Haus5 Hcfc1r1 Hcn3 Hdac10 Hdac5 Hdac6 Hdac8 Hectd4 Hemk1 Hemk2 Hexd Hexim2 Higd2a Hinfp Hirip3 Hmgn3 Hps4 Hscb
Hsd17b3 Hsd17b8 Hsf1 Hsf4 Hsp90b1 Hspa4 Hyal1 Hyi Hypk Idua Iffo1 Ift122 Ift140 Ift172 Ift20 Ift27 Ift70a1 Ift70a2 Ift70b Ift74 Ighmbp2 Ikbkb Il11ra1 Il11ra2 Il17rc
Inca1 Ing4 Ing5 Inha Ino80b Ino80e Inpp5e Inppl1 Ints1 Ints11 Ints3 Invs Iqcc Iqsec1 Irf2bp1 Irf3 Irf4 Itfg2 Itga2b Itgb1 Itih4 Itpr1 Ivd Izumo1 Izumo4
Jarid2 Kansl3 Kat2a Katnal1 Kbtbd3 Kcnip2 Kctd13 Kdm2b Kif20a Kif22 Kif3c Kifc2 Klc1 Klc4 Klhdc4 Klhl22 Klhl24 Klhl3 Kmt2b Kmt2d Kmt5c Krabd3 Kyat1 L3mbtl1 Lat
Lcat Lcn12 Ldb1 Lemd2 Leng8 Letmd1 Lig1 Llgl1 Lmbr1l Lmbrd2 Lmf1 Lmf2 Lmna Lpcat4 Lpin3 Lpxn Lrch4 Lrig2 Lrrc14 Lrrc27 Lrrc37a Lrrc75b Lrsam1 Lrwd1 Ltbp3
Luc7l Luc7l3 Lyrm9 Lztr1 Lzts2 Mad2l1bp Madd Magt1 Man1b1 Man2c1 Map2k7 Map3k10 Map3k12 Map4k2 Mapk8ip3 Mapkbp1 Mapre3 Marchf9 Mast1 Mast2 Matcap1 Mau2 Mbd6 Mc1r Mdc1
Me3 Med12 Med25 Mef2b Mettl17 Mettl21a Mettl22 Mettl25b Mettl3 Mex3a Mib2 Micos13 Miga2 Mink1 Mknk1 Mks1 Mllt6 Mms19 Mocs1 Mok Mon1a Morn1 Mov10 Mri1 Mrnip
Mroh1 Mroh7 Mrpl24 Mrpl38 Mrpl42 Mrpl54 Mrpl55 Mrps22 Mrps25 Mrrf Msh5 Mss51 Mst1 Mta1 Mta3 Mterf2 Mtfr1l Mthfsd Mtr Muc20 Mus81 Mutyh Mvb12a Mxd3 Myh7b
Myl6b Myo15a Myo15b Mzf1 Naa40 Nadsyn1 Napb Narf Nat1 Nat2 Nat3 Nckap5l Ndc1 Ndufa10 Ndufa3 Ndufb8 Ndufv1 Necab3 Neil1 Nelfcd Neurl4 Nfatc2ip Nfatc4 Nfrkb Nfxl1
Nfyc Nicn1 Ninl Nisch Nit1 Nlrc3 Nlrp1a Nlrp1b Nme3 Nme4 Nop14 Noxa1 Npepl1 Nprl2 Nrbp2 Nrde2 Nrf1 Nrip2 Nthl1 Ntn5 Nudcd1 Nudt13 Nudt17 Nudt6 Numa1
Nup153 Nup205 Nup210 Obscn Obsl1 Ogfod2 Ogfr Ormdl3 Osbpl2 Osbpl7 Oscar Osgep P4htm Pa2g4 Pabir3 Pabpc1 Pacrg Pacs2 Pagr1a Pagr1b Pan2 Pank4 Parp10 Parp2 Parp3
Parp6 Pbx2 Pcbp4 Pced1a Pced1b Pcgf3 Pcm1 Pcnx2 Pcyt1a Pdcd10 Pde6d Pdia6 Pelp1 Pemt Pfn4 Pgam1 Pgap2 Phc1 Phf1 Phf13 Phf21a Phf7 Phka2 Phldb3 Phykpl
Pi4kb Pick1 Pidd1 Pigg Pigl Pigq Pip4p1 Pjvk Pkd1 Pla2g4b Pla2g6 Plaa Plcg1 Pld2 Plpp7 Plxnb1 Pmf1 Pnisr Pnkd Pnpla7 Pnpla8 Pofut2 Pogz Polk Poll
Polm Pom121 Pomgnt1 Pomt1 Pomt2 Pop1 Pou6f1 Ppcdc Ppfibp2 Ppox Ppp1r12c Ppp1r3e Ppp2r3d Ppp2r5b Ppp6r2 Ppt2 Prcd Prdm15 Prickle4 Prkn Prkrip1 Prmt6 Prmt7 Proca1 Proser3
Prpf3 Prpf40b Prpsap1 Prrt1 Prss53 Psmc4 Psmd11 Psmd2 Ptov1 Ptpn18 Pyroxd2 Qtrt1 R3hcc1l R3hdm2 Rab10 Rab11fip3 Rab29 Rab2a Rab30 Rab40c Rab4b Rab7 Rabggta Rabl2 Rabl6
Rac1 Rad23b Rad51 Rad51b Rad9a Ralgps1 Ran Ranbp10 Rangap1 Rasgrp2 Rbbp9 Rbck1 Rbl1 Rbm19 Rbm5 Rbm6 Rccd1 Rdh1 Rdh10 Rdh13 Rdh14 Rdh16 Rdh16f1 Rdh16f2 Rdh19
Rdh7 Rdh9 Recql5 Rfng Rgl2 Rhot2 Rhpn1 Ribc1 Ric8b Rida Ring1 Rlig1 Rnaseh2c Rnf10 Rnf166 Rnf215 Rnf44 Rogdi Rpain Rpgrip1l Rpl7 Rpn1 Rpp21 Rpp30 Rps27a
Rps6kb2 Rsad1 Rsrp1 Rxrb Safb2 Samd12 Samd13 Sars2 Sat2 Saxo4 Scamp3 Scarf1 Scly Scmh1 Scrn2 Sdr39u1 Sec11c Sec31b Sel1l Sema6c Sephs2 Septin1 Septin8 Serbp1 Setdb1
Sf3b2 Sfi1 Sfswap Sgsm2 Sgsm3 Sh2b1 Sh3glb2 Shmt2 Sidt2 Sin3b Sirt3 Skic2 Skp2 Slc12a4 Slc25a27 Slc25a29 Slc25a37 Slc25a42 Slc25a45 Slc26a11 Slc27a1 Slc27a4 Slc29a1 Slc29a2 Slc35e2
Slc37a4 Slc39a5 Slc9a3 Slc9a5 Slx4 Smarcal1 Smarcc2 Smarcd3 Smim13 Smpd4 Snapc3 Snapc4 Snrnp70 Snrpn Snw1 Snx14 Snx17 Snx27 Sorbs3 Sox6 Spag8 Spata20 Specc1 Speg Spg7
Spin2d Spin2e Spin2f Spin2g Spns1 Spout1 Sppl2b Spsb3 Srpk3 Srrm2 Srsf5 Ssh3 Ssr2 Ssty1 Ssty2 Stag3 Stard3 Stau1 Stimate Stk25 Stk36 Stkld1 Strada Strap Strn
Stx16 Stx1b Sugp2 Sun1 Supt5 Syce2 Sympk Szt2 Tab1 Taf13 Taf1c Taldo1 Tarbp2 Taz Tbc1d17 Tbcd Tbrg1 Tbx6 Tcea2 Tdrp Tecpr1 Tektip1 Ten1 Tepsin Thap4
Thbs3 Them4 Thoc1 Thrap3 Thtpa Thyn1 Tia1 Tjap1 Tle5 Tm9sf2 Tmc8 Tmed2 Tmed7 Tmem115 Tmem116 Tmem120b Tmem129 Tmem134 Tmem143 Tmem175 Tmem208 Tmem234 Tmem259 Tmem42 Tmem63a
Tmem74 Tmem80 Tmem8b Tmem94 Tmod3 Tnfrsf14 Tnfrsf25 Tnk2 Tnrc6c Tpcn1 Trabd Traf1 Traf5 Trappc12 Trappc13 Trappc2l Trappc3 Trim23 Trim3 Trim41 Trim45 Trim52 Trmt10b Trmt2a Trmu
Tro Trp53 Trpt1 Tsc1 Tsc2 Tsnaxip1 Tspan32 Tspoap1 Ttc14 Ttc17 Ttc21a Ttll3 Ttll4 Tubg2 Tubgcp2 Tubgcp6 Tut1 Txnrd2 Tyk2 U2af1l4 Uap1l1 Uba7 Ubac1 Ubald1 Ubap1l
Ubap2 Ubl7 Ubr2 Ubxn11 Ubxn4 Ubxn8 Uck1 Uckl1 Ulk1 Ulk3 Unk Unkl Upb1 Upf3a Uqcc1 Uqcr10 Usp20 Usp21 Usp40 Usp48 Uvssa Vamp1 Vapa Vars2 Vps26b
Vps28 Vps41 Vps50 Vps52 Vrk1 Vwa3a Wbp1 Wbp2 Wdfy2 Wdr13 Wdr27 Wdr45 Wdr54 Wdr59 Wdr6 Wdr73 Wdr90 Wdr91 Wdtc1 Wrap53 Xab2 Xaf1 Xrcc1 Xrcc3 Xylt2
Yju2b Ypel3 Ywhab Ywhae Ywhag Ywhaq Ywhaz Zbtb17 Zbtb25 Zbtb46 Zbtb48 Zbtb7a Zc3h6 Zc4h2 Zcchc8 Zfand2b Zfhx2 Zfp1 Zfp108 Zfp109 Zfp11 Zfp114 Zfp141 Zfp180 Zfp182
Zfp235 Zfp251 Zfp260 Zfp263 Zfp266 Zfp276 Zfp277 Zfp316 Zfp317 Zfp334 Zfp346 Zfp354c Zfp362 Zfp386 Zfp39 Zfp444 Zfp449 Zfp451 Zfp511 Zfp566 Zfp605 Zfp61 Zfp628 Zfp637 Zfp65
Zfp691 Zfp692 Zfp719 Zfp74 Zfp78 Zfp784 Zfp839 Zfp91 Zfp93 Zfp94 Zfy1 Zfy2 Zfyve19 Zgpat Zhx2 Zkscan17 Zmat5 Zmiz2 Zmym3 Zscan18 Zscan2 Zscan22 Zswim8 Zup1 Zw10
